Organism: Homo sapiens
Source: CellMarker 2.0
Tissue: Blood
Condition: normal

Marker genes (3):
- ITGAM (integrin subunit alpha M): experiment (PMID 33841435)
- CD45d: experiment (PMID 33841435)
- CEACAM8 (CEA cell adhesion molecule 8): reported as CD66b; experiment (PMID 33841435)

Cell type: Pre-neutrophil, Blood
Papers: Neutrophils in COVID-33. Frontiers in immunology 2021 (PMID 33841435)
